Organism: Pseudomonas aeruginosa PAO1
Source: Gene Ontology annotations
Aspect: biological process
Evidence codes: IDA direct assay; IMP mutant phenotype

Genes annotated directly (2):
- aguR (transcriptional regulator AguR): involved in, IMP PMID:11673419
- amiC (aliphatic amidase expression-regulating protein): involved in, IDA PMID:10893220

GO term: negative regulation of hydrolase activity
Any process that stops or reduces the rate of hydrolase activity, the catalysis of the hydrolysis of various bonds.
Identifier: GO:0051346
Synonyms: down regulation of hydrolase activity; down-regulation of hydrolase activity; downregulation of hydrolase activity; hydrolase inhibitor
Parent terms: is a negative regulation of catalytic activity; is a regulation of hydrolase activity
